Organism: Homo sapiens
Source: Probes & Drugs

Targets (8):
- FOLP1: inhibitor; drug target
- LMNA (lamin A/C): biochemical pActivity 5.5
- HTR6 (5-hydroxytryptamine receptor 6): cellular pActivity 6.74
- MPO (myeloperoxidase): biochemical pActivity 6.38
- CYP3A4 (cytochrome P450 family 3 subfamily A member 4): biochemical pActivity 5.1
- TAS2R40 (taste 2 receptor member 40): agonist
- FOLP2: inhibitor
- TSHR (thyroid stimulating hormone receptor): biochemical pActivity 5.1

Compound: DAPSONE
